regulation of defense response to virus
Macaca mulatta, Gene Ontology annotations

Any process that modulates the frequency, rate or extent of the antiviral response of a cell or organism.

Identifier: GO:0050688
Synonyms: regulation of antiviral response
Parent terms: is a regulation of response to biotic stimulus; is a regulation of defense response; is a regulation of response to external stimulus
Regulates: regulates defense response to virus
Child terms with annotated genes: negative regulation of defense response to virus (12); regulation of defense response to virus by host (33)
Aspect: biological process
Evidence codes: IBA biological aspect of ancestor; IEA electronic annotation

Genes annotated directly (4):
- ELMOD2 (ELMO domain containing 2): involved in, IEA; IBA
- TRAF3 (TNF receptor associated factor 3): involved in, IEA
- HERC5 (HECT and RLD domain containing E3 ubiquitin protein ligase 5): involved in, IEA
- ZMPSTE24 (zinc metallopeptidase STE24): involved in, IEA

Further genes annotated to more specific terms (42):
NT5C2, TARBP2, APOBEC3G, IFNLR1, STING1, IL23A, SELENOK, PPM1B, PQBP1, MMP12, SIN3A, LILRB1, HSP90AA1, ATG5, TRIM22, IL12B, ZC3H12A, PCBP2, ATG12, DTX3L, RNF216, MUL1, TOMM70, ZDHHC1, MAVS,
PARP9, TRIM6, C1QBP, PYCARD, ITCH, RIGI, CGAS, IFT54, IL12RB1, RNF26, ILRUN, IL23R, AIM2, PTPN22, TRAF3IP2, TRIM44, STAT1
